# DOF4.7 binding targets

Organism: Arabidopsis thaliana
Source: Plant Cistrome DAP-seq (O'Malley et al. 2016)
Assay: DAP-seq on native, methylated leaf genomic DNA
Peaks: 7257
Target rule: peak summit from 1,000 bp upstream to 200 bp downstream of the gene start

Genes with a peak near their start (2760):
3BETAHSD/D1, AACT1, AAE12, AAE16, AAP1, AAP7, ABA4, ABCA11, ABCA12, ABCB11, ABCB12, ABCB15, ABCC3, ABCC4, ABCG14, ABCG25, ABCG3, ABI1, ABI2, ACL, ACR12, ACR8, ACS11, ACS7, ACT9,
ADF5, ADNT1, ADS1, ADS2, AFP3, AGC2-1, AGD9, AGF2, AGL13, AGL14, AGL15, AGL18, AGL23, AGL33, AGL34, AGL62, AGL66, AGL71, AGL90, AGO10, AGO3, AGP20, AGP24, AGP27, AGP31,
AGP9, AGT3, AHL1, AHL22, AHP3, AHP4, AIF1, AIG2, AIL6, AIL7, AILP1, AL7, ALDH3H1, ALE1, ALE2, ALIS1, ALL1, ALMT9, AMY3, ANL2, ANNAT2, ANNAT4, ANNAT7, AO, AP2,
AP4.3A, APC2, APC8, APG8A, APK, APK2B, APK3, APO1, APO4, APRL6, ARABIDILLO-2, ARASP, ARCK1, ARF10, ARF17, ARF19, ARF3, ARF4, ARF9, ARGAH1, ARGAH2, ARI9, ARK3, ARP1, ARR11,
AS1, ASE2, ASF1B, AST56, ASY3, AT-HSFB2B, AT-P4H-1, AT1G01390, AT1G02320, AT1G02391, AT1G02710, AT1G02890, AT1G02952, AT1G03040, AT1G03050, AT1G03210, AT1G03620, AT1G03730, AT1G04000, AT1G04430, AT1G04555, AT1G04570, AT1G04880, AT1G04900, AT1G04990,
AT1G05240, AT1G05577, AT1G05640, AT1G05650, AT1G06050, AT1G06060, AT1G06137, AT1G06148, AT1G06360, AT1G06440, AT1G06450, AT1G06840, AT1G06880, AT1G07135, AT1G07200, AT1G07210, AT1G07220, AT1G07300, AT1G07520, AT1G07650, AT1G07690, AT1G07710, AT1G08050, AT1G08165, AT1G08315,
AT1G08760, AT1G08910, AT1G08985, AT1G09040, AT1G09400, AT1G09410, AT1G09460, AT1G09575, AT1G09625, AT1G09665, AT1G10120, AT1G10610, AT1G10750, AT1G11160, AT1G11185, AT1G11362, AT1G11550, AT1G11820, AT1G11960, AT1G11970, AT1G12000, AT1G12050, AT1G12380, AT1G12423, AT1G12930,
AT1G13195, AT1G13380, AT1G13480, AT1G13485, AT1G13570, AT1G13607, AT1G14040, AT1G14180, AT1G14330, AT1G14460, AT1G14470, AT1G14630, AT1G14820, AT1G14910, AT1G14990, AT1G15060, AT1G15420, AT1G15430, AT1G15757, AT1G15760, AT1G15850, AT1G15860, AT1G16310, AT1G16515, AT1G16520,
AT1G16680, AT1G16750, AT1G17340, AT1G17665, AT1G18070, AT1G18090, AT1G18210, AT1G18382, AT1G18470, AT1G18610, AT1G18770, AT1G18773, AT1G18950, AT1G19010, AT1G19160, AT1G19170, AT1G19430, AT1G19600, AT1G19880, AT1G20360, AT1G20530, AT1G20690, AT1G20735, AT1G20910, AT1G21000,
AT1G21090, AT1G21140, AT1G21350, AT1G21651, AT1G21660, AT1G21740, AT1G22180, AT1G22230, AT1G22720, AT1G22730, AT1G22810, AT1G22830, AT1G23074, AT1G23201, AT1G24130, AT1G24210, AT1G24300, AT1G24330, AT1G24388, AT1G24420, AT1G25230, AT1G25320, AT1G26450, AT1G26558, AT1G26590,
AT1G26680, AT1G26850, AT1G27220, AT1G27240, AT1G27250, AT1G27900, AT1G28007, AT1G28080, AT1G28090, AT1G28120, AT1G28190, AT1G28395, AT1G28630, AT1G29160, AT1G29290, AT1G29370, AT1G29380, AT1G29640, AT1G29950, AT1G29951, AT1G29952, AT1G30016, AT1G30070, AT1G30740, AT1G31250,
AT1G31319, AT1G31772, AT1G31875, AT1G31910, AT1G32020, AT1G32030, AT1G32090, AT1G32120, AT1G32360, AT1G32470, AT1G32928, AT1G32930, AT1G33050, AT1G33055, AT1G33110, AT1G33607, AT1G33612, AT1G33710, AT1G33770, AT1G34150, AT1G35150, AT1G35190, AT1G35350, AT1G36070, AT1G36350,
AT1G36730, AT1G36732, AT1G36920, AT1G36925, AT1G36942, AT1G36970, AT1G42440, AT1G43000, AT1G43145, AT1G43690, AT1G44160, AT1G44890, AT1G45150, AT1G45170, AT1G45180, AT1G47300, AT1G47317, AT1G47480, AT1G47740, AT1G47780, AT1G47900, AT1G47915, AT1G47920, AT1G48040, AT1G48070,
AT1G48080, AT1G48090, AT1G48190, AT1G48195, AT1G48200, AT1G48210, AT1G48610, AT1G48730, AT1G48745, AT1G48870, AT1G49050, AT1G49200, AT1G49230, AT1G49310, AT1G49420, AT1G49470, AT1G49475, AT1G49610, AT1G50325, AT1G50570, AT1G50760, AT1G50830, AT1G50980, AT1G51200, AT1G51340,
AT1G51355, AT1G51520, AT1G51570, AT1G51580, AT1G51610, AT1G51805, AT1G52050, AT1G52300, AT1G52320, AT1G52350, AT1G52360, AT1G52420, AT1G52565, AT1G52820, AT1G52900, AT1G53010, AT1G53039, AT1G53070, AT1G53282, AT1G53285, AT1G53290, AT1G53430, AT1G54020, AT1G54240, AT1G54460,
AT1G54775, AT1G54790, AT1G54820, AT1G55210, AT1G55360, AT1G55475, AT1G55550, AT1G55840, AT1G56230, AT1G56400, AT1G56418, AT1G56553, AT1G56660, AT1G57610, AT1G58110, AT1G58590, AT1G59453, AT1G59550, AT1G59630, AT1G60160, AT1G61065, AT1G61105, AT1G61180, AT1G61600, AT1G61750,
AT1G61890, AT1G62045, AT1G62210, AT1G62250, AT1G62310, AT1G62320, AT1G62330, AT1G62350, AT1G62780, AT1G62790, AT1G62870, AT1G62880, AT1G63080, AT1G63220, AT1G63290, AT1G63295, AT1G63430, AT1G63470, AT1G63480, AT1G63720, AT1G63960, AT1G64050, AT1G64180, AT1G64290, AT1G64355,
AT1G64540, AT1G64610, AT1G64625, AT1G64870, AT1G65032, AT1G65342, AT1G65810, AT1G65900, AT1G65907, AT1G66020, AT1G66173, AT1G66500, AT1G66720, AT1G66760, AT1G67120, AT1G67340, AT1G67720, AT1G68140, AT1G68430, AT1G68470, AT1G68500, AT1G68710, AT1G68920, AT1G69060, AT1G69170,
AT1G69250, AT1G69252, AT1G69360, AT1G69420, AT1G69572, AT1G69580, AT1G69790, AT1G69825, AT1G69840, AT1G69860, AT1G69910, AT1G69990, AT1G70040, AT1G70130, AT1G70200, AT1G70280, AT1G70390, AT1G70400, AT1G70470, AT1G70581, AT1G70780, AT1G70782, AT1G71360, AT1G71690, AT1G71695,
AT1G71700, AT1G71828, AT1G71866, AT1G71870, AT1G72010, AT1G72140, AT1G72416, AT1G72800, AT1G72860, AT1G73120, AT1G73130, AT1G73660, AT1G73850, AT1G74410, AT1G74630, AT1G75060, AT1G75070, AT1G75230, AT1G75400, AT1G75490, AT1G75800, AT1G76190, AT1G76250, AT1G76280, AT1G76590,
AT1G76610, AT1G76660, AT1G76994, AT1G77060, AT1G77290, AT1G77460, AT1G77580, AT1G77830, AT1G77840, AT1G77890, AT1G78110, AT1G78265, AT1G78450, AT1G78480, AT1G78500, AT1G78520, AT1G78820, AT1G78850, AT1G78880, AT1G78882, AT1G78890, AT1G79130, AT1G80220, AT1G80520, AT1G80690,
AT1G80700, AT1G80810, AT2G01023, AT2G01210, AT2G01275, AT2G01410, AT2G01680, AT2G01710, AT2G01913, AT2G01990, AT2G02700, AT2G02870, AT2G02880, AT2G03250, AT2G03470, AT2G03560, AT2G03770, AT2G03810, AT2G03932, AT2G04020, AT2G04037, AT2G04070, AT2G04090, AT2G04305, AT2G05050,
AT2G05250, AT2G05260, AT2G05294, AT2G05330, AT2G05580, AT2G05645, AT2G05760, AT2G05920, AT2G06020, AT2G10537, AT2G10550, AT2G10931, AT2G10975, AT2G13290, AT2G13295, AT2G13463, AT2G13720, AT2G13900, AT2G14070, AT2G14270, AT2G14690, AT2G14692, AT2G14830, AT2G15270, AT2G15345,
AT2G15440, AT2G15590, AT2G15730, AT2G15980, AT2G16050, AT2G16220, AT2G16250, AT2G16340, AT2G16575, AT2G16750, AT2G16880, AT2G16881, AT2G17050, AT2G17110, AT2G17540, AT2G17845, AT2G17990, AT2G18070, AT2G18140, AT2G18162, AT2G18180, AT2G18190, AT2G18193, AT2G18530, AT2G18570,
AT2G18590, AT2G18630, AT2G18770, AT2G18780, AT2G18910, AT2G18938, AT2G19010, AT2G19120, AT2G19130, AT2G19300, AT2G19360, AT2G19420, AT2G19440, AT2G19582, AT2G19700, AT2G19710, AT2G19802, AT2G20060, AT2G20100, AT2G20170, AT2G20320, AT2G20463, AT2G20595, AT2G20597, AT2G20616,
AT2G20618, AT2G20620, AT2G20650, AT2G20721, AT2G20722, AT2G20723, AT2G21210, AT2G21655, AT2G21670, AT2G21680, AT2G22050, AT2G22270, AT2G22426, AT2G22460, AT2G22482, AT2G22720, AT2G22730, AT2G22760, AT2G22930, AT2G22941, AT2G23360, AT2G23440, AT2G23672, AT2G23700, AT2G23790,
AT2G24060, AT2G24140, AT2G24230, AT2G24615, AT2G24617, AT2G24700, AT2G24800, AT2G24810, AT2G24945, AT2G24950, AT2G24990, AT2G25070, AT2G25220, AT2G25320, AT2G25430, AT2G25480, AT2G25590, AT2G25790, AT2G25910, AT2G25920, AT2G25970, AT2G26030, AT2G26050, AT2G26600, AT2G26730,
AT2G27090, AT2G27130, AT2G27140, AT2G27310, AT2G27505, AT2G27650, AT2G27680, AT2G27700, AT2G27710, AT2G28140, AT2G28150, AT2G28310, AT2G28315, AT2G28400, AT2G28401, AT2G28480, AT2G28540, AT2G28660, AT2G28810, AT2G29250, AT2G29260, AT2G29995, AT2G30115, AT2G30160, AT2G30350,
AT2G30362, AT2G30450, AT2G30460, AT2G30700, AT2G30890, AT2G31271, AT2G31480, AT2G31490, AT2G31820, AT2G31940, AT2G32275, AT2G32280, AT2G32310, AT2G32340, AT2G32487, AT2G32785, AT2G32885, AT2G33170, AT2G33200, AT2G33360, AT2G33509, AT2G34080, AT2G34110, AT2G34140, AT2G34186,
AT2G34190, AT2G34620, AT2G34670, AT2G35155, AT2G35170, AT2G35250, AT2G35260, AT2G35540, AT2G35580, AT2G35585, AT2G35733, AT2G35736, AT2G35880, AT2G36570, AT2G37100, AT2G37130, AT2G37200, AT2G37362, AT2G37420, AT2G37520, AT2G37530, AT2G37880, AT2G38250, AT2G38510, AT2G38610,
AT2G38800, AT2G38920, AT2G38970, AT2G38995, AT2G39851, AT2G39870, AT2G40081, AT2G40116, AT2G40120, AT2G40240, AT2G40400, AT2G40520, AT2G40560, AT2G40570, AT2G40620, AT2G40630, AT2G40935, AT2G41250, AT2G41550, AT2G41620, AT2G41905, AT2G42030, AT2G42080, AT2G42100, AT2G42460,
AT2G42970, AT2G42975, AT2G43120, AT2G43230, AT2G43440, AT2G43795, AT2G43945, AT2G44000, AT2G44210, AT2G44250, AT2G44360, AT2G44670, AT2G44930, AT2G45340, AT2G45460, AT2G45540, AT2G45820, AT2G46200, AT2G46580, AT2G46600, AT2G47020, AT2G47250, AT2G47280, AT2G47960, AT2G48030,
AT3G01310, AT3G01750, AT3G01960, AT3G02290, AT3G02480, AT3G02770, AT3G02880, AT3G02910, AT3G03350, AT3G03550, AT3G03620, AT3G03726, AT3G03770, AT3G04732, AT3G04960, AT3G05220, AT3G05725, AT3G05975, AT3G06019, AT3G06125, AT3G06142, AT3G06330, AT3G06620, AT3G06660, AT3G07500,
AT3G07540, AT3G07568, AT3G07810, AT3G07870, AT3G08610, AT3G08620, AT3G08660, AT3G09140, AT3G09160, AT3G09570, AT3G09980, AT3G10585, AT3G10880, AT3G10986, AT3G11230, AT3G11405, AT3G11490, AT3G11740, AT3G11760, AT3G11860, AT3G11930, AT3G12040, AT3G12180, AT3G12470, AT3G12730,
AT3G12840, AT3G12915, AT3G12950, AT3G13000, AT3G13180, AT3G13190, AT3G13277, AT3G13310, AT3G13480, AT3G13650, AT3G13910, AT3G13930, AT3G14100, AT3G14172, AT3G14260, AT3G14430, AT3G14431, AT3G14475, AT3G14480, AT3G14860, AT3G15300, AT3G15380, AT3G15420, AT3G15430, AT3G15800,
AT3G15810, AT3G16180, AT3G16210, AT3G16220, AT3G16280, AT3G16330, AT3G16530, AT3G16750, AT3G16760, AT3G16800, AT3G17155, AT3G17261, AT3G17265, AT3G17340, AT3G17550, AT3G17560, AT3G17740, AT3G17750, AT3G17800, AT3G17940, AT3G17950, AT3G18020, AT3G18050, AT3G18450, AT3G18470,
AT3G18500, AT3G18640, AT3G18940, AT3G19100, AT3G19330, AT3G19460, AT3G19680, AT3G20030, AT3G20200, AT3G20270, AT3G20362, AT3G20365, AT3G20380, AT3G20450, AT3G20490, AT3G20898, AT3G20920, AT3G20930, AT3G21080, AT3G21215, AT3G21338, AT3G21410, AT3G21610, AT3G21710, AT3G21950,
AT3G22022, AT3G22070, AT3G22100, AT3G22104, AT3G22580, AT3G22720, AT3G22723, AT3G22810, AT3G22870, AT3G22968, AT3G22970, AT3G23200, AT3G23310, AT3G24210, AT3G24518, AT3G24535, AT3G24700, AT3G25090, AT3G25190, AT3G25233, AT3G25240, AT3G25460, AT3G25470, AT3G25590, AT3G25610,
AT3G25660, AT3G25670, AT3G25727, AT3G25750, AT3G25795, AT3G25910, AT3G26020, AT3G26380, AT3G26470, AT3G26511, AT3G26750, AT3G26760, AT3G26820, AT3G26950, AT3G27027, AT3G27090, AT3G27150, AT3G27330, AT3G27340, AT3G27700, AT3G27835, AT3G28155, AT3G28243, AT3G28250, AT3G28280,
AT3G28310, AT3G28330, AT3G28540, AT3G28600, AT3G28760, AT3G28770, AT3G28925, AT3G29075, AT3G29255, AT3G29270, AT3G29633, AT3G30247, AT3G30345, AT3G30391, AT3G32160, AT3G32940, AT3G32980, AT3G41761, AT3G42130, AT3G42155, AT3G42160, AT3G42830, AT3G42940, AT3G43490, AT3G43610,
AT3G43833, AT3G43900, AT3G44080, AT3G44090, AT3G44150, AT3G44160, AT3G44171, AT3G44820, AT3G44955, AT3G44960, AT3G45090, AT3G45210, AT3G45230, AT3G45248, AT3G45252, AT3G45285, AT3G45390, AT3G45400, AT3G45460, AT3G45555, AT3G45990, AT3G46700, AT3G46990, AT3G47200, AT3G47210,
AT3G47800, AT3G48180, AT3G48420, AT3G48440, AT3G48540, AT3G48980, AT3G49142, AT3G49150, AT3G49307, AT3G49480, AT3G49650, AT3G49710, AT3G49810, AT3G50010, AT3G50180, AT3G50350, AT3G50808, AT3G50910, AT3G51057, AT3G51290, AT3G51620, AT3G51720, AT3G51750, AT3G51950, AT3G52240,
AT3G52250, AT3G52260, AT3G52285, AT3G52480, AT3G52520, AT3G52900, AT3G52920, AT3G52990, AT3G53950, AT3G54040, AT3G54290, AT3G54390, AT3G54410, AT3G54500, AT3G54680, AT3G54760, AT3G54780, AT3G54925, AT3G55720, AT3G55930, AT3G55940, AT3G56480, AT3G56520, AT3G56540, AT3G56570,
AT3G56760, AT3G56810, AT3G57120, AT3G57160, AT3G57250, AT3G57490, AT3G57500, AT3G57590, AT3G57600, AT3G58000, AT3G58420, AT3G58630, AT3G58760, AT3G58800, AT3G59070, AT3G59290, AT3G59340, AT3G59350, AT3G59370, AT3G59440, AT3G59460, AT3G59570, AT3G59580, AT3G59590, AT3G59610,
AT3G59660, AT3G59670, AT3G59750, AT3G60320, AT3G61490, AT3G61660, AT3G61670, AT3G61950, AT3G62010, AT3G62270, AT3G62460, AT3G62790, AT3G63020, AT3G63050, AT3G63070, AT3G63240, AT3G63450, AT3G66652, AT4G00160, AT4G00250, AT4G00872, AT4G00880, AT4G00960, AT4G01575, AT4G01960,
AT4G02180, AT4G02425, AT4G02480, AT4G02660, AT4G02950, AT4G04200, AT4G04460, AT4G04650, AT4G04670, AT4G04750, AT4G05170, AT4G05523, AT4G05540, AT4G06676, AT4G07390, AT4G07786, AT4G07825, AT4G07950, AT4G08039, AT4G08170, AT4G08176, AT4G08450, AT4G08570, AT4G08790, AT4G08869,
AT4G09070, AT4G09090, AT4G09160, AT4G09360, AT4G09462, AT4G09660, AT4G09880, AT4G10150, AT4G10260, AT4G10265, AT4G10270, AT4G10490, AT4G10630, AT4G10650, AT4G10680, AT4G11170, AT4G11211, AT4G11440, AT4G11790, AT4G12140, AT4G12360, AT4G12405, AT4G12820, AT4G12825, AT4G12917,
AT4G12950, AT4G13450, AT4G13505, AT4G13530, AT4G13580, AT4G13590, AT4G13990, AT4G14160, AT4G14200, AT4G14250, AT4G14301, AT4G14342, AT4G14370, AT4G14380, AT4G14450, AT4G14740, AT4G14990, AT4G15160, AT4G15640, AT4G15650, AT4G15660, AT4G15690, AT4G15720, AT4G16045, AT4G16140,
AT4G16200, AT4G16442, AT4G16447, AT4G16460, AT4G16770, AT4G16807, AT4G17565, AT4G17900, AT4G17990, AT4G18000, AT4G18520, AT4G18596, AT4G18630, AT4G18820, AT4G18840, AT4G18850, AT4G19160, AT4G19180, AT4G19200, AT4G19380, AT4G19410, AT4G19460, AT4G19530, AT4G19570, AT4G19670,
AT4G19950, AT4G20040, AT4G20095, AT4G20320, AT4G20790, AT4G20970, AT4G21240, AT4G22060, AT4G22160, AT4G22212, AT4G22350, AT4G22360, AT4G22770, AT4G23040, AT4G23050, AT4G23370, AT4G23380, AT4G23390, AT4G23500, AT4G23770, AT4G23870, AT4G24015, AT4G24565, AT4G24973, AT4G25160,
AT4G25170, AT4G25870, AT4G26020, AT4G26030, AT4G26130, AT4G26280, AT4G26483, AT4G26490, AT4G26660, AT4G26675, AT4G27350, AT4G27360, AT4G27435, AT4G27450, AT4G27560, AT4G27585, AT4G27590, AT4G27740, AT4G27885, AT4G27890, AT4G27980, AT4G28290, AT4G28770, AT4G28775, AT4G28780,
AT4G28840, AT4G29033, AT4G29035, AT4G29100, AT4G29200, AT4G30020, AT4G30040, AT4G30350, AT4G30940, AT4G31100, AT4G31240, AT4G31248, AT4G31280, AT4G31360, AT4G31408, AT4G31410, AT4G31880, AT4G32020, AT4G32600, AT4G32670, AT4G32860, AT4G32990, AT4G33160, AT4G33700, AT4G33740,
AT4G33900, AT4G33960, AT4G34588, AT4G34630, AT4G34750, AT4G35120, AT4G35810, AT4G35850, AT4G35985, AT4G35987, AT4G36430, AT4G36460, AT4G36840, AT4G36970, AT4G36988, AT4G37080, AT4G37180, AT4G37280, AT4G37550, AT4G37660, AT4G37690, AT4G37860, AT4G38380, AT4G38950, AT4G39170,
AT4G39190, AT4G39240, AT4G39600, AT4G39670, AT4G39700, AT4G39860, AT5G01020, AT5G01030, AT5G01170, AT5G01200, AT5G01430, AT5G01440, AT5G01720, AT5G01732, AT5G01860, AT5G01890, AT5G02330, AT5G02350, AT5G02430, AT5G02570, AT5G02760, AT5G02910, AT5G03130, AT5G03180, AT5G03220,
AT5G03230, AT5G03250, AT5G03980, AT5G03990, AT5G04460, AT5G04550, AT5G04750, AT5G04780, AT5G04885, AT5G05010, AT5G05657, AT5G05790, AT5G05830, AT5G05840, AT5G05880, AT5G06020, AT5G06043, AT5G06330, AT5G06370, AT5G06380, AT5G06470, AT5G06610, AT5G06670, AT5G06685, AT5G07040,
AT5G07260, AT5G07322, AT5G07330, AT5G07360, AT5G07410, AT5G07740, AT5G07800, AT5G08350, AT5G08360, AT5G09340, AT5G09345, AT5G09445, AT5G09460, AT5G09461, AT5G09462, AT5G09463, AT5G09800, AT5G10040, AT5G10050, AT5G10278, AT5G10460, AT5G10625, AT5G10890, AT5G11020, AT5G11130,
AT5G11360, AT5G11370, AT5G11660, AT5G11960, AT5G11970, AT5G11990, AT5G12236, AT5G13090, AT5G13210, AT5G13370, AT5G13770, AT5G14370, AT5G14390, AT5G14480, AT5G14495, AT5G15660, AT5G16030, AT5G16285, AT5G16286, AT5G16450, AT5G16567, AT5G16610, AT5G16870, AT5G16880, AT5G17070,
AT5G17073, AT5G17190, AT5G17570, AT5G17630, AT5G17720, AT5G17730, AT5G17840, AT5G17847, AT5G17850, AT5G17960, AT5G18260, AT5G18400, AT5G18403, AT5G18404, AT5G18420, AT5G18460, AT5G18650, AT5G18980, AT5G19130, AT5G19172, AT5G19700, AT5G19740, AT5G19870, AT5G19875, AT5G19900,
AT5G19950, AT5G19960, AT5G20600, AT5G20610, AT5G20810, AT5G20940, AT5G20950, AT5G21090, AT5G21910, AT5G21960, AT5G22210, AT5G22850, AT5G22920, AT5G22930, AT5G22990, AT5G23027, AT5G23170, AT5G23350, AT5G23360, AT5G23370, AT5G23380, AT5G23400, AT5G23760, AT5G24210, AT5G24220,
AT5G24320, AT5G24460, AT5G24600, AT5G24760, AT5G25050, AT5G25240, AT5G25280, AT5G25410, AT5G25590, AT5G26080, AT5G26090, AT5G26330, AT5G26620, AT5G26630, AT5G26710, AT5G26730, AT5G26848, AT5G27220, AT5G27238, AT5G27690, AT5G27750, AT5G27820, AT5G28040, AT5G28300, AT5G28400,
AT5G29624, AT5G30495, AT5G33330, AT5G34882, AT5G34930, AT5G35110, AT5G35525, AT5G35610, AT5G35737, AT5G36200, AT5G36260, AT5G37250, AT5G37310, AT5G37473, AT5G37560, AT5G37900, AT5G37940, AT5G38070, AT5G38080, AT5G38170, AT5G38210, AT5G38212, AT5G38270, AT5G38310, AT5G38570,
AT5G38690, AT5G38760, AT5G38820, AT5G38930, AT5G38960, AT5G39380, AT5G39770, AT5G39785, AT5G39850, AT5G40700, AT5G40710, AT5G40720, AT5G40855, AT5G40860, AT5G40960, AT5G40970, AT5G40980, AT5G41050, AT5G41060, AT5G41250, AT5G41310, AT5G41380, AT5G41605, AT5G41612, AT5G41620,
AT5G41750, AT5G42146, AT5G42200, AT5G42235, AT5G42250, AT5G42360, AT5G42370, AT5G42405, AT5G42570, AT5G42640, AT5G42660, AT5G43200, AT5G43210, AT5G43790, AT5G43910, AT5G43960, AT5G44060, AT5G44080, AT5G44306, AT5G44350, AT5G44390, AT5G44565, AT5G44578, AT5G44770, AT5G44910,
AT5G45000, AT5G45190, AT5G45310, AT5G45480, AT5G46080, AT5G46115, AT5G46150, AT5G46170, AT5G46500, AT5G46550, AT5G46560, AT5G46710, AT5G46850, AT5G47060, AT5G47130, AT5G47160, AT5G47180, AT5G47430, AT5G47435, AT5G47510, AT5G47610, AT5G47730, AT5G47980, AT5G48020, AT5G48060,
AT5G48175, AT5G48290, AT5G48490, AT5G48500, AT5G48515, AT5G48630, AT5G48657, AT5G48660, AT5G48750, AT5G48800, AT5G48970, AT5G48980, AT5G49140, AT5G49152, AT5G49215, AT5G49250, AT5G49280, AT5G49370, AT5G49440, AT5G49665, AT5G49690, AT5G49700, AT5G49800, AT5G49850, AT5G49900,
AT5G50010, AT5G50011, AT5G50012, AT5G50120, AT5G50150, AT5G50780, AT5G50801, AT5G50860, AT5G50900, AT5G51880, AT5G51920, AT5G52280, AT5G52430, AT5G52750, AT5G52840, AT5G52882, AT5G53020, AT5G53140, AT5G53410, AT5G53486, AT5G53570, AT5G53730, AT5G53740, AT5G53750, AT5G53780,
AT5G53790, AT5G53800, AT5G54067, AT5G54210, AT5G54580, AT5G54720, AT5G54980, AT5G55100, AT5G55507, AT5G55530, AT5G55560, AT5G55660, AT5G55830, AT5G55856, AT5G55860, AT5G56365, AT5G56440, AT5G56530, AT5G56570, AT5G56790, AT5G56880, AT5G56920, AT5G56990, AT5G57010, AT5G57060,
AT5G57130, AT5G57181, AT5G57330, AT5G57480, AT5G57710, AT5G57840, AT5G58000, AT5G58120, AT5G58340, AT5G58640, AT5G58787, AT5G58900, AT5G59050, AT5G59110, AT5G59390, AT5G59450, AT5G59770, AT5G60400, AT5G60720, AT5G60730, AT5G61330, AT5G61470, AT5G62080, AT5G62150, AT5G62260,
AT5G62576, AT5G62620, AT5G62660, AT5G62780, AT5G62800, AT5G62820, AT5G62860, AT5G62890, AT5G62910, AT5G63020, AT5G63230, AT5G63905, AT5G64030, AT5G64190, AT5G64341, AT5G64342, AT5G64343, AT5G64600, AT5G64710, AT5G65170, AT5G65575, AT5G65660, AT5G66440, AT5G66658, AT5G66817,
AT5G66820, AT5G66950, AT5G67090, AT5G67120, AT5G67170, AT5G67350, ATB BETA, ATB' DELTA, ATBETAFRUCT4, ATBRXL2, ATCRT1, ATCSLC08, ATCTH, ATFP8, ATG12A, ATG18G, ATG8C, ATG8E, ATHB-15, ATHB13, ATL3, ATL4, ATL4H, ATL5, ATM,
ATM1, ATM2, ATMAK3, ATMPK13, ATMYC1, ATPMEPCRD, ATRPAC42, ATRX, ATTPS6, ATUBC2-1, AtVEX1, AUG2, AUG3, AUG4, AUG7, AVA-P2, AVP1, B160, B73, BAM3, BARS1, BAS1, BBX15, BBX19, BBX26,
BEL10, BETA-OHASE 1, BGLU16, BGLU41, BGLU46, bHLH121, BIN2, BLH6, BLH7, BLT, BNQ2, BOB1, BON3, BOR1, BPA1, BPM1, BRC1, BRL1, BRXL4, BSK11, BSK5, BSK7, BSK8, BSL2, bZIP16,
bZIP2, BZIP27, bZIP4, bZIP5, bZIP52, bZIP70, BZIP9, BZO2H3, BZS1, CAB2, CAD1, CALS1, CARA, CASP, CAT2, CB5-C, CCB1, CCH, CCP2, cdc2cAt, CDF1, CDF2, CDPK9, CDT1, CGLD27,
CH1, CHR38, CHX18, CHX21, CHX24, CHX9, CID12, CID4, CID8, CIL, CIPK23, CIPK4, ckl5, CKS, CKX6, CKX7, CLA1, CLC-C, CLE17, CLE18, CLE22, CLE41, CLE7, CLE9, CLL2,
CLO4, CLPB2, CMPG1, CMPG2, CNGC14, CNGC15, CNGC8, COB, COI1, COL9, COPT3, COR27, CP1, CP5, cpHsc70-2, Cpn60beta2, CPR1, cPT9, CRC, CRF1, CRF11, CRF4, CRF6, CRK1, CRK14,
CRK27, CRK3, CRLK1, CRLK2, CRR6, CRT1, CRY2, CRY3, CSLA02, CSLC04, CSP3, CSY2, CTR1, CUC1, CUL1, CUL2, CVP2, CXE17, CXE5, CYCA2;4, CYCA3;3, CYCB1;5, CYCB3;1, CYCD2;1, CYCT1;1,
CYP51G1, CYP705A12, CYP705A32, CYP708A2, CYP709B1, CYP710A3, CYP715A1, CYP71A13, CYP71B12, CYP72A15, CYP735A2, CYP77B1, CYP78A8, CYP84A4, CYP96A9, CYTC-2, CZF1, D27, D6PK, DA1, DAG1, DAG2, DAR2, DAR3, DBP1,
DCL1, DCL3, DDI1, DEK1, DEL1, DEL2, DELTA-OAT, DELTA-VPE, DFL1, DGK6, DHDPS1, DIC2, DIR1, DL1C, DML1, DMT2, DOF2, DPB, DREB2B, DRIP1, DRP4C, DSEL, DTA2, DUF 10, DUF9,
DUR, DWA2, DWF1, DXR, E12A11, EB1a, EBS3, EC1.4, ECA2, ECT2, ECT3, ECT5, EDA11, EDA40, EDA7, EDL3, EFE, EHB1, EHD1, EIF4A-2, EIF4A1, eIFiso4G2, EIN2, ELF3, ELF4,
ELF4-L3, ELIP2, ELO1, emb1138, emb2731, emb2746, EMB2759, EMB2763, EMB2794, EMB3011, EMB3105, EMB3123, ENGase85B, ENODL9, ENT4, ENT6, EOL2, EPS1, ERD2, ERD7, ERF4, ERF8, ESL1, ESP1, ET2,
ETO1, EXL2, EXL7, EXO70F1, EXO70H4, EXO70H5, EXPA14, EXPA15, EXT3, FAD2, FAF4, FAP2, FBA4, FBH2, FBW2, FC1, FD3, FED A, FH6, FKF1, FLA8, FLD, FRA3, FRD3, FRS7,
FRUCT5, FTA, FTIP1, FUR1, FUS3, FUT12, FUT2, FWA, FZR2, G6PD1, GA2OX4, GAE1, GAE4, GAE6, GAI, GALT1, GATA1, GATA12, GATA27, GATA3, GATA5, GATL10, GATL5, GAUT1, GBF6,
GDU4, GDU6, GEX1, GEX2, GF14 PHI, GGT4, GH9B8, GH9C2, GH9C3, GID1B, GID1C, GL3, GLK2, GLR1.3, GLR2.2, GLR3.6, GLTP2, GLU2, GLX1, GLX2-1, GMI1, GolS3, GolS4, GONST4, GOS12,
GPK1, GPP1, GPX2, GR-RBP3, GRF6, GRF9, GRP5, GRP9, GRXC1, GS2, GSL1, GSL11, GSL12, GSTF5, GSTL1, GSTU15, GSTU25, GSTU3, GT13, GTA2, GTC2, GUS2, HA11, HA6, HAB1,
HAM4, HAT1, HB-2, HB-7, HB2, HB25, HB33, HBP1, HCEF1, HCF106, HCF109, HD2C, HDG1, HDG10, HDG2, HDG4, HDG8, HEMG2, HERK1, HIS4, HISN6B, HK1, HL, HLS1, HMGS,
HOL1, HON5, Hop3, HSF4, HSFB4, HSL2, HSP81-3, Hsp81.4, HSP91, HSPRO2, HVA22A, HVA22B, HVA22D, HVA22H, HXK3, HY2, IAA15, IAA16, IAA18, IAA9, IAGLU, IAR4, IBR5, ICE1, ICK3,
ICK6, ICU2, IDD1, IDD11, IDD14, IDD16, IDD7, IDH-IV, IDN2, IMPA-7, IP5PII, IPT1, IQD13, IQD14, iqd2, IQD25, iqd32, iqd33, IQD5, IRE1A, IRT2, IRT3, IRX1, J3, J8,
JAZ11, JMJ18, KAN2, KIN11, KINESIN-13A, KLCR2, KNAT3, KNAT5, KNU, KT1, KUF1, KUP6, LAC8, LACS3, LBD10, LBD4, LBD8, LBO1, LCBK1, LCR, LCR21, LCR23, LCR24, LCR26, LCR27,
LCR29, LCR30, LCR39, LCR40, LCR41, LCR42, LCR47, LCR57, LCR59, LCR7, LCR82, LCR84, LD, LDL3, LEP, LHCB2.1, LOG2, LOG5, LOJ, LOL1, LOX3, LOX4, LPP2, LPP3, LpxB,
LSH7, LST8-2, LTI78, LUH, LUL4, MAKR5, MAN1, MAP70-5, MAPKKK5, MAPKKK6, MAPKKK9, MAPR2, MBD13, MBD9, MCM5, MDAR4, MED19A, MEE45, MEE55, MEE62, MEE65, MEF21, MEF3, MEO, MES11,
MES15, MES17, MES3, MES7, MGH3, MIF2, MIM, MIR159b, MIR160c, MIR162b, MIR166d, MIR166e, MIR166f, MIR168a, MIR169e, MIR169l, MIR319a, MIR391, MIR393b, MIR396a, MIR396b, MIR399a, MIR407, MIR839, MIR866,
MKK5, MKS1, ML1, MLO12, MLP168, MMD1, MNS2, MOS11, MP, MSBP1, mSFC1, MSH5, MSL5, MSL6, MT2A, MT2B, MTA, MTM1, MTM2, MUB1, MUB4, MUR4, MYB100, MYB101, MYB102,
MYB113, MYB118, MYB14, MYB20, MYB22, MYB29, MYB305, MYB36, MYB3R2, MYB59, MYB61, MYB68, MYB7, MYB77, MYB84, MYB86, MYC2, MYR1, NAC005, NAC014, NAC028, NAC044, NAC047, NAC050, NAC064,
NAC074, NAC077, NAC085, NAC095, NAC101, NAC3, NAC6, NAT8, NEK2, NEK5, NET1A, NET1B, NET1C, NF-YA5, NF-YA6, NF-YB8, NF-YC11, NF-YC8, NGA4, NIK1, NIK3, NIP5;1, NP2, nPAP, NPG1,
NPH4, NPQ6, NRAMP2, NRPB1, NRPB3, NRPC2, NRPD1A, NRPD2A, NRPD7, NRS/ER, NRT2.3, NSP1, NTL9, NUDT5, NUDX27, NVL, OBP2, OEP7, OFP12, OMT1, OPS, ORP4C, ORTHL, OTP51, PAA1,
PAB1, PAC1, PAD3, PAH1, PAP1, PAP17, PAP18, PAP2, PAP20, PAP25, PAPS3, PARP1, PBC2, PBE1, PBL1, PBS1, PDF2.1, PDLP1, PEI1, PELPK2, PEPC1, PERK1, PERK15, PERK3, PERK8,
PES1, PFA-DSP1, PFK6, PG1, PGDH, PGIP1, PGM2, PGP10, PGSIP1, PGSIP3, PHB, PHB3, PHP, PHS2, PHT1;5, PHV, PHYA, PHYB, PHYE, PI, PIF7, PIL2, PIN3, PIN6, PIP1;5,
PIP5K9, PK1B, PLC8, PLIM2b, PLL1, PLL4, PLT2, PMAT1, PME31, PME44, POL, POLD4, POLGAMMA1, POLGAMMA2, POP2, POR C, PP2-A5, PPC1, PPC3, pPLAIIIbeta, PPX2, PRA1.G2, PRAF1, PRF1, PROT2,
PRSL1, PSD3, PSKR2, PSRP6, PSY1R, PTAC7, PTF1, PTL, PTR6, PUB23, PUM1, PUM10, PUM11, PUM13, PUM7, PUM8, PUP5, PUX3, PUX4, PXY, PYD1, PYK10, PYR1, RABG3B, RAC10,
RAC2, RAC6, RAD23D, RAD9, RanBPM, RAP2.4, RBL14, RBL2, RBP1, RBP47C, RCAR3, REM22, REV1, RFR1, RGP2, RHA1A, RHA2A, RHA3B, RHB1A, RHF2A, RHS17, RING, RIP4, RIP5, RKL1,
RKP, RLK4, RLP38, RLP46, RLP56, ROPGEF10, ROPGEF13, ROS4, ROXY1, RPK1, RPL12-B, RPS17, RPS2, RPT2, RPT6A, RR2, RRP41, RS2Z33, RTFL2, RTFL3, RTFL7, RUL1, RUXF, RVE1, RXF12,
SAC51, SAG21, SAHH2, SARK, SAUR36, SBT4.12, SC3, SCAB1, SCL3, scpl1, scpl10, SCPL15, scpl20, SCPL27, scpl28, scpl31, scpl35, SCPL45, scpl50, SCRL9, SDG37, SDH4, SDR1, SE, SEC8,
SECA2, SERK1, SERK2, SERK5, SETH6, SFP1, SGR5, SHM7, SHP1, SHW1, SIGE, SK 11, SK3, SK4, SKIP5, SKS1, sks18, SLD1, SLD2, SLOMO, SNAP33, SNF4, SNF7.2, SOB3, SOG1,
SON1, SOS3, SP1L2, SP1L4, SPC98, SPDS1, SPDS2, SPH1, SPL, SPL10, SPL15, SPPL3, SPX3, SQS1, SR34b, SRF7, SRG1, SRP3, SRS3, SRS5, STK, STP4, STP6, SUC1, SUC5,
SULTR1;3, SUP, SUR1, SUS1, SUVH5, SUVR2, SUVR5, SWEET12, SYP112, SYP21, SYTB, TAF2, TAP38, TBL14, TBL23, TBL26, TBL32, TBL35, TCH4, TCP20, TCP4, TCP8, TCP9, TCX2, TED4,
TET12, TET5, TFIIB, TFL2, TGA7, TGA9, TGG2, THY-1, TIFY8, TIM17-2, TIM44-2, TIM8, TK1a, TK1b, TLP1, TLP3, TMK1, TMKL1, TMT1, TOC120, TOC132, TOC64-V, TOM20-3, TOM22-V, TOPP3,
TOR, TPPH, TPR16, TPR2, TPR3, TPS2, TPS5, TPS7, TRM13, TRM15, TRM24, TRM31, TRN2, TSA1, TT16, TT5, TT7, TTL1, TUA1, TUBG1, Tudor2, TXR1, UBA1, UBC25, UBC30,
UBC31, UBC4, UBC6, UBL5, UBP1, UBP11, UBP16, UBP18, UBP1A, UBP20, UBP21, UBP23, UBP5, UBQ3, UCP5, UGE3, UGT71B1, UGT72E1, UGT78D3, UGT84B1, UMAMIT41, UNE12, UNE16, UNE9, UPS5,
UTR2, VAG2, VAL3, VAM3, VAR1, VAT1, VEL1, VGDH1, VGDH2, VHA-A2, VIP4, VLN2, VLN4, VPS15, VPS28-1, VPS34, VPS46.1, WIH1, WIP3, WNK1, WNK9, WOX13, WOX14, WOX4, WOX8,
WPP1, WRKY17, WRKY18, WRKY20, WRKY21, WRKY25, WRKY27, WRKY28, WRKY30, WRKY32, WRKY39, WRKY4, WRKY59, WRKY60, WRKY65, WRKY8, XBAT31, XGD1, XIF, XIG, XIP1, XRCC4, XRI1, XTH28, XTH8,
XTH9, XYL4, XYLT, YSL8, YUC9, ZCF61, ZFP10, ZIF1, ZIFL2, ZPR1

Family: C2C2dof
Product: DNA binding with one finger 4.7
GEO sample: GSM1925185
